Organism: Homo sapiens
Source: Enrichr library lncHUB lncRNA Co-Expression
Set type: genes whose expression correlates most with the named gene across public RNA-seq samples
Resource: https://amp.pharm.mssm.edu/lnchub/

Genes (100):
- POU6F2 (POU class 6 homeobox 2)
- TEFM (transcription elongation factor, mitochondrial)
- PUS7L (pseudouridine synthase 7 like)
- NFAT5 (nuclear factor of activated T cells 5)
- CBY2 (chibby family member 2)
- TACR3 (tachykinin receptor 3)
- MAK (male germ cell associated kinase)
- INTU (inturned planar cell polarity protein)
- CLDN20 (claudin 20)
- NHLRC2 (NHL repeat containing 2)
- TAS2R30 (taste 2 receptor member 30)
- ZNF572 (zinc finger protein 572)
- TYW5 (tRNA-yW synthesizing protein 5)
- FANCM (FA complementation group M)
- NUFIP2 (nuclear FMR1 interacting protein 2)
- C5orf63 (chromosome 5 open reading frame 63)
- GDAP2 (ganglioside induced differentiation associated protein 2)
- POU5F2 (POU domain class 5, transcription factor 2)
- SLCO6A1 (solute carrier organic anion transporter family member 6A1)
- EBLN2 (endogenous Bornavirus like nucleoprotein 2)
- UBN2 (ubinuclein 2)
- SLC44A5 (solute carrier family 44 member 5)
- ALG1L1P (ALG1 like 1, pseudogene)
- DGKH (diacylglycerol kinase eta)
- ZDHHC21 (zDHHC palmitoyltransferase 21)
- QSER1 (glutamine and serine rich 1)
- PPP4R2 (protein phosphatase 4 regulatory subunit 2)
- FAM185A (family with sequence similarity 185 member A)
- OCLM
- TSEN2 (tRNA splicing endonuclease subunit 2)
- WDR27 (WD repeat domain 27)
- GAN (gigaxonin)
- MEMO1 (mediator of cell motility 1)
- RBM15 (RNA binding motif protein 15)
- FRYL (FRY like transcription coactivator)
- TAS2R4 (taste 2 receptor member 4)
- ZNF518A (zinc finger protein 518A)
- DNAH14 (dynein axonemal heavy chain 14)
- ZNF891 (zinc finger protein 891)
- BRWD1 (bromodomain and WD repeat domain containing 1)
- IQCM (IQ motif containing M)
- ZNF124 (zinc finger protein 124)
- ZNG1F (Zn regulated GTPase metalloprotein activator 1F)
- KRTAP5-10 (keratin associated protein 5-10)
- LCOR (ligand dependent nuclear receptor corepressor)
- ZNF717 (zinc finger protein 717)
- OR1J2 (olfactory receptor family 1 subfamily J member 2)
- PRSS37 (serine protease 37)
- ZNF451 (zinc finger protein 451)
- C6orf163 (chromosome 6 open reading frame 163)
- ADAT2 (adenosine deaminase tRNA specific 2)
- CIBAR1 (CBY1 interacting BAR domain containing 1)
- TAF1D (TATA-box binding protein associated factor, RNA polymerase I subunit D)
- OR1N2 (olfactory receptor family 1 subfamily N member 2)
- NOPCHAP1 (NOP protein chaperone 1)
- ZNF207 (zinc finger protein 207)
- RBM12B (RNA binding motif protein 12B)
- TAS2R19 (taste 2 receptor member 19)
- CCSER1 (coiled-coil serine rich protein 1)
- PTBP3 (polypyrimidine tract binding protein 3)
- CD200R1L (CD200 receptor 1 like)
- GPR52 (G protein-coupled receptor 52)
- TAS2R50 (taste 2 receptor member 50)
- RO60 (Ro60, Y RNA binding protein)
- OTUD6B (OTU deubiquitinase 6B)
- ZNG1C (Zn regulated GTPase metalloprotein activator 1C)
- NYAP2 (neuronal tyrosine-phosphorylated phosphoinositide-3-kinase adaptor 2)
- NTF4 (neurotrophin 4)
- ARL5B (ARF like GTPase 5B)
- LRRC69 (leucine rich repeat containing 69)
- ZNF678 (zinc finger protein 678)
- TAS2R3 (taste 2 receptor member 3)
- GCNT7 (glucosaminyl (N-acetyl) transferase family member 7)
- OR1J1 (olfactory receptor family 1 subfamily J member 1)
- PROX2 (prospero homeobox 2)
- PRSS48 (serine protease 48)
- RALGAPA1 (Ral GTPase activating protein catalytic subunit alpha 1)
- SRPK1 (SRSF protein kinase 1)
- GPR82 (G protein-coupled receptor 82)
- TAS2R13 (taste 2 receptor member 13)
- FSIP2 (fibrous sheath interacting protein 2)
- OR13H1 (olfactory receptor family 13 subfamily H member 1)
- ZNF121 (zinc finger protein 121)
- ATAD5 (ATPase family AAA domain containing 5)
- GJB7 (gap junction protein beta 7)
- TAS2R31 (taste 2 receptor member 31)
- OVOL3 (ovo like zinc finger 3)
- ZNF460 (zinc finger protein 460)
- LGSN (lengsin, lens protein with glutamine synthetase domain)
- TAS2R46 (taste 2 receptor member 46)
- INO80D (INO80 complex subunit D)
- AGO2 (argonaute RISC catalytic component 2)
- GLIPR1L1 (GLIPR1 like 1)
- MMS22L (MMS22 like, DNA repair protein)
- BOLL (boule RNA binding protein)
- CHORDC1 (cysteine and histidine rich domain containing 1)
- TRMT13 (tRNA methyltransferase 13)
- ANKRD61 (ankyrin repeat domain 61)
- WNT16 (Wnt family member 16)
- UBE3D (ubiquitin protein ligase E3D)

Gene list: LINC01339
